Organism: Oryza sativa
Source: Plant Cell Marker DataBase (part 3 of 3)
Tissue: root

Markers, scrna-seq evidence, continued:
LOC_Os04g45370, LOC_Os08g35420, LOC_Os02g44500, LOC_Os05g50570, LOC_Os06g05420, LOC_Os03g50590, LOC_Os12g40570, LOC_Os05g49080, LOC_Os09g10204, LOC_Os08g42210, LOC_Os04g55230, LOC_Os10g40614, LOC_Os06g14324, LOC_Os07g48100, LOC_Os12g41630, LOC_Os03g21900, LOC_Os03g18150, LOC_Os11g08210, LOC_Os11g26780, LOC_Os02g50210, LOC_Os05g49800, LOC_Os03g50510, LOC4336758, LOC_Os04g53606, LOC_Os01g06660,
LOC_Os06g07030, LOC_Os12g07110, LOC_Os10g42830, LOC_Os01g60700, LOC_Os05g48320, LOC_Os05g24780, LOC_Os03g36540, LOC_Os12g05260, LOC_Os01g40860, LOC_Os08g44280, LOC_Os03g60530, LOC_Os05g11900, LOC_Os11g14140, LOC_Os03g24860, LOC_Os10g06000, LOC_Os08g28710, LOC_Os09g15284, LOC_Os05g41440, LOC_Os07g37110, LOC_Os08g27010, LOC_Os05g47446, LOC_Os06g12630, LOC_Os04g48270, LOC_Os12g36830, LOC_Os07g26110,
LOC_Os09g31180, LOC_Os07g15959, LOC_Os05g39930, LOC4337259, LOC_Os01g56420, LOC_Os02g56480, LOC_Os03g16470, LOC_Os01g05090, LOC_Os04g35790, LOC_Os03g20600, LOC_Os08g04470, LOC_Os04g02560, LOC_Os04g44300, LOC_Os07g44410, LOC_Os04g27860, LOC_Os02g48720, LOC_Os07g49330, LOC_Os10g02630, LOC_Os01g09830, LOC_Os04g40950, LOC_Os08g39370, LOC_Os06g51029, LOC_Os10g31000, LOC_Os06g46799, LOC_Os04g48850,
LOC_Os01g40310, LOC_Os05g45220, LOC_Os03g50440, LOC_Os01g16890, LOC_Os10g41020, LOC_Os05g47830, LOC_Os10g30870, LOC_Os04g37690, LOC_Os05g44060, LOC_Os02g07790, LOC_Os11g05410, LOC_Os03g60090, LOC_Os10g36760, LOC_Os03g58430, LOC_Os09g19910, LOC_Os04g41500, LOC_Os02g01332, LOC_Os12g07950, LOC_Os08g44560, LOC_Os07g41750, LOC_Os06g44620, LOC_Os06g11600, LOC_Os02g02860, LOC_Os09g35780, LOC_Os02g34470,
LOC_Os01g66170, LOC_Os04g58580, LOC_Os07g10840, LOC_Os01g07960, LOC_Os12g36910, LOC_Os11g07960, LOC_Os02g21970, LOC_Os03g55850, LOC_Os05g49300, LOC_Os01g72430, LOC_Os10g42860, LOC_Os10g35720, LOC_Os03g47740, LOC_Os03g60100, LOC_Os08g41990, LOC_Os03g60840, LOC_Os05g34180, LOC_Os01g17396, LOC_Os01g32300, LOC_Os04g33060, LOC_Os09g27030, LOC_Os05g48160, LOC_Os02g37830, LOC_Os12g09089, LOC_Os03g50960,
LOC_Os02g36940, LOC_Os06g07580, LOC_Os11g42500, LOC_Os07g06880, LOC_Os01g05490, LOC_Os03g44636, LOC_Os08g45040, LOC_Os05g15530, LOC_Os01g15290, LOC_Os09g02710, LOC_Os01g57968, LOC_Os02g20170, LOC_Os02g14170, LOC_Os03g41200, LOC_Os07g45060, LOC_Os01g68810, LOC_Os07g07340, LOC_Os01g65650, LOC_Os10g23900, LOC_Os02g07240, LOC_Os06g11490, LOC_Os04g31110, LOC_Os05g20050, LOC_Os01g35040, LOC_Os01g09200,
LOC_Os04g17660, LOC_Os10g38740, LOC_Os03g04370, LOC_Os04g35200, LOC_Os06g04030, LOC_Os05g47770, LOC_Os12g18560, LOC_Os03g54890, LOC_Os01g64860, LOC_Os02g33070, LOC_Os01g43070, LOC_Os01g04590, LOC_Os01g61814, LOC_Os08g40610, LOC_Os01g07780, LOC_Os08g04240, LOC_Os08g43490, LOC_Os03g31134, LOC_Os10g19910, LOC_Os01g45250, LOC_Os03g03510, LOC_Os04g52700, LOC_Os06g35650, LOC_Os01g17240, LOC_Os12g29330,
LOC_Os04g39110, LOC_Os04g32950, LOC_Os04g32650, LOC_Os02g43600, LOC_Os02g54160, LOC_Os03g07910, LOC_Os03g63400, LOC_Os01g65094, LOC_Os09g31025, LOC_Os03g30130, LOC_Os04g56430, LOC_Os02g09890, LOC_Os01g27210, LOC_Os10g17489, LOC_Os01g65370, LOC_Os02g34460, LOC_Os11g26190, LOC_Os04g58800, LOC_Os04g58200, LOC_Os01g42770, LOC_Os11g40070, LOC_Os07g41590, LOC4332778, LOC_Os11g35310, LOC_Os07g02880,
LOC_Os07g37740, LOC_Os02g47570, LOC_Os04g50990, LOC_Os01g10950, LOC_Os08g42570, LOC_Os01g58114, LOC_Os03g52630, LOC_Os01g43360, LOC_Os04g08310, LOC4347299, LOC_Os04g35570, LOC_Os02g18380, LOC_Os08g39850, LOC_Os04g48070, LOC_Os03g46390, LOC_Os08g32910, LOC_Os02g03330, LOC_Os07g41370, LOC_Os07g35480, LOC_Os01g64520, LOC_Os08g36140, LOC_Os03g48540, LOC_Os08g33810, LOC_Os03g38359, LOC_Os07g33660,
LOC_Os07g31300, LOC_Os11g05530, LOC_Os07g37220, LOC_Os12g21798, LOC_Os07g44610, LOC_Os01g22520, LOC_Os01g48810, LOC_Os07g46930, LOC_Os01g46380, LOC_Os07g27810, LOC_Os04g39150, LOC_Os01g55370, LOC_Os06g05010, LOC_Os02g24632, LOC_Os04g54830, LOC_Os09g35810, LOC_Os02g39790, LOC_Os01g38530, LOC_Os05g49160, LOC_Os12g16720, LOC_Os03g03910, LOC_Os01g47570, LOC_Os09g23620, LOC_Os09g35670, LOC_Os02g47590,
LOC_Os10g27190, LOC_Os01g63854, LOC_Os03g60720, LOC_Os06g04650, LOC_Os06g16270, LOC_Os02g32760, LOC_Os03g02530, LOC_Os10g39660, LOC_Os01g43480, LOC_Os12g25210, LOC_Os02g45780, LOC_Os12g43630, LOC_Os12g32992, LOC_Os04g56309, LOC_Os08g02460, LOC_Os03g47530, LOC_Os10g31950, LOC_Os05g46750, LOC_Os12g13320, LOC_Os01g21250, LOC_Os05g11910, LOC_Os01g68300, LOC_Os12g20390, LOC_Os01g16190, Os03g0372950,
LOC_Os08g40230, LOC_Os03g50070, LOC_Os10g18870, LOC4332502, LOC_Os05g37330, LOC_Os12g33020, LOC_Os01g43710, LOC_Os03g29680, LOC_Os03g18910, LOC_Os03g26860, LOC_Os02g02410, LOC_Os06g13680, LOC_Os01g12690, LOC_Os11g47580, LOC_Os01g52490, LOC_Os03g25940, LOC_Os07g33650, LOC_Os01g72200, LOC_Os01g10850, LOC_Os03g16120, LOC_Os06g05000, LOC_Os02g10940, LOC_Os12g07020, LOC_Os01g43950, LOC_Os10g41490,
LOC_Os01g25484, LOC_Os01g25065, LOC4345471, LOC_Os07g48810, LOC_Os11g47710, LOC_Os07g14280, LOC_Os10g39810, LOC_Os03g42110, LOC_Os05g07090, LOC_Os04g42380, LOC_Os07g39860, LOC_Os10g40530, LOC_Os05g08414, LOC_Os03g14880, LOC_Os06g48030, LOC_Os11g05110, LOC_Os11g20790, LOC_Os06g06030, LOC_Os04g37770, LOC_Os03g16670, LOC_Os01g67000, LOC4344197, LOC_Os07g05820, LOC_Os07g41820, LOC_Os10g42090,
LOC_Os01g09770, LOC_Os06g15760, LOC_Os02g47800, LOC_Os11g29870, LOC_Os08g08110, LOC_Os12g04260, LOC_Os07g01910, LOC_Os10g33855, LOC_Os03g05520, LOC_Os09g26310, LOC_Os10g42610, LOC_Os07g41050, LOC_Os06g25010, LOC_Os03g19500, LOC_Os01g20030, LOC_Os08g39970, LOC_Os08g03350, LOC_Os06g46930, LOC_Os01g60260, LOC_Os05g25770, LOC_Os04g37430, LOC_Os09g25070, LOC_Os01g01970, LOC_Os03g55930, LOC_Os07g40250,
LOC_Os12g05780, LOC_Os04g54220, LOC_Os01g12200, LOC_Os03g53650, LOC_Os08g30730, LOC_Os02g57250, LOC_Os01g16210, LOC_Os07g07550, LOC_Os02g01720, LOC_Os05g02770, LOC_Os01g61440, LOC_Os07g31130, LOC_Os09g30438, LOC_Os03g10180, LOC_Os09g38920, LOC_Os02g07260, LOC_Os02g35220, LOC_Os03g03020, LOC_Os04g41560, LOC_Os07g34650, LOC_Os04g40410, LOC_Os02g08230, LOC_Os09g38340, LOC_Os03g58020, LOC_Os02g03020,
LOC_Os04g44650, LOC_Os01g74520, LOC_Os10g21236, LOC_Os02g41820, LOC_Os03g28160, LOC_Os03g03640, LOC_Os03g02730, LOC_Os07g06590, LOC_Os01g59970, LOC_Os06g41360, LOC_Os01g42010, LOC_Os12g10580, LOC_Os07g11290, LOC_Os03g59300, LOC_Os09g36800, LOC_Os09g31040, LOC_Os04g50864, LOC_Os03g45710, LOC_Os04g54230, LOC_Os01g13950, LOC_Os02g11640, LOC_Os03g01990, LOC_Os01g44120, LOC_Os06g50840, LOC_Os01g14590,
LOC_Os03g17910, LOC_Os01g02139, LOC_Os01g01369, LOC_Os02g56700, LOC_Os05g39720, LOC_Os03g59480, LOC_Os09g15820, LOC_Os05g49320, LOC_Os03g11420, LOC_Os04g44530, LOC_Os05g01450, LOC_Os04g17100, LOC_Os01g51670, LOC_Os03g25790, LOC_Os02g52860, LOC9270480, LOC_Os02g07840, LOC_Os08g04360, LOC_Os12g17880, LOC_Os03g17540, LOC_Os05g02140, LOC_Os12g08564, LOC_Os10g41230, LOC4346230, LOC_Os03g55720,
LOC4332901, LOC_Os01g01280, LOC_Os08g14440, LOC_Os12g44310, LOC_Os03g13860, LOC_Os02g10720, LOC_Os06g27560, LOC_Os03g20949, LOC_Os08g43470, LOC_Os10g41940, LOC4344928, LOC_Os06g03514, LOC_Os01g58850, LOC_Os09g29690, LOC_Os01g52594, LOC_Os02g15870, LOC_Os05g34150, LOC_Os02g02160, LOC_Os01g15979, LOC_Os02g05660, LOC_Os04g36760, LOC_Os01g22500, LOC_Os09g23770, LOC_Os01g62840, LOC_Os04g05650,
LOC_Os05g51590, LOC_Os07g40240, LOC_Os06g49110, LOC_Os01g06640, LOC_Os02g44870, LOC_Os03g08710, LOC_Os04g31460, LOC_Os03g01360, LOC_Os07g22950, LOC_Os02g57670, LOC_Os06g35970, LOC_Os02g17520, LOC_Os10g35810, LOC_Os12g12170, LOC_Os06g05930, LOC_Os03g21460, LOC_Os04g42000, LOC_Os10g33270, LOC_Os12g44320, LOC_Os08g42110, LOC_Os09g28440, LOC_Os03g56220, LOC_Os08g43210, LOC_Os11g07670, LOC_Os08g33540,
LOC_Os12g14080, LOC_Os02g43770, LOC_Os07g30970, LOC_Os05g04680, LOC_Os03g20120, LOC_Os09g25090, LOC_Os01g15270, LOC_Os03g38000, LOC_Os01g55830, LOC_Os02g55980, LOC_Os12g35610, LOC_Os05g10656, LOC_Os03g19020, LOC_Os04g03884, LOC_Os05g03480, LOC9269583, LOC_Os01g74450, LOC_Os06g10050, LOC_Os05g41640, LOC_Os05g27790, LOC_Os07g04500, LOC_Os02g47970, LOC_Os05g41760, LOC_Os05g32474, LOC_Os06g34120,
LOC_Os05g02760, LOC_Os05g33570, LOC_Os01g58870, LOC_Os03g58040, LOC_Os02g11760, LOC_Os04g36810, LOC_Os12g39370, LOC_Os07g44440, LOC_Os06g10520, LOC_Os02g58550, LOC_Os04g49960, LOC_Os11g37890, LOC_Os03g05570, LOC_Os12g08210, LOC_Os02g32520, LOC_Os01g18670, LOC_Os09g28180, LOC_Os02g44940, LOC_Os02g37480, LOC_Os01g23590, LOC_Os03g13870, LOC_Os08g43334, LOC_Os08g41270, LOC_Os03g34040, LOC_Os11g10290,
LOC_Os06g39880, LOC_Os08g35110, LOC_Os03g45730, LOC_Os02g48710, LOC_Os06g02240, LOC_Os11g34180, LOC_Os09g28560, LOC_Os03g53150, LOC_Os08g16930, LOC_Os02g02730, LOC_Os10g40430, LOC_Os03g53190, LOC_Os12g42884, LOC_Os08g10500, LOC_Os01g52214, LOC_Os02g43170, LOC_Os06g22960, LOC_Os07g34610, LOC_Os09g36040, LOC_Os04g39020, LOC_Os04g02050, LOC_Os08g36774, LOC_Os02g33080, LOC_Os02g37150, LOC_Os07g48280,
LOC_Os05g09400, LOC_Os03g19720, LOC_Os11g29500, LOC_Os03g50280, LOC_Os04g49550, LOC_Os03g61280, LOC_Os01g16152, LOC_Os01g40290, LOC_Os02g44820, LOC_Os11g06720, LOC_Os05g27340, LOC_Os06g13820, LOC_Os04g56670, LOC_Os03g12710, LOC_Os03g02080, LOC4331103, LOC_Os02g47850, LOC_Os06g51420, LOC_Os12g06510, LOC_Os04g58860, LOC_Os01g61500, LOC_Os06g47590, LOC_Os12g34010, LOC_Os12g43750, LOC_Os04g52540,
LOC_Os01g45720, LOC_Os05g44600, LOC_Os07g22930, LOC_Os07g08790, LOC_Os07g13969, LOC_Os01g04330, LOC_Os05g40630, LOC_Os01g71000, LOC_Os06g38115, LOC_Os01g47262, LOC4341468, LOC_Os02g29340, LOC_Os02g57854, LOC_Os08g28690, LOC_Os02g16500, LOC_Os02g56250, LOC_Os06g46340, LOC_Os03g25270, LOC_Os01g67480, LOC_Os02g35090, LOC_Os04g38900, LOC_Os08g03370, LOC_Os08g25140, LOC_Os10g39220, LOC_Os05g41190,
LOC_Os02g21280, LOC_Os12g32250, LOC_Os06g16919, LOC_Os05g33290, LOC_Os03g29180, LOC_Os12g34874, LOC_Os05g36280, LOC_Os01g49920, LOC_Os12g13890, LOC_Os03g03700, LOC_Os10g05730, LOC_Os10g30850, LOC_Os05g47670, LOC_Os04g48130, LOC_Os09g19952, LOC_Os11g35040, LOC_Os01g58000, LOC_Os01g05064, LOC_Os07g01660, LOC_Os06g06490, LOC_Os11g30360, LOC_Os09g32680, LOC_Os07g07040, LOC_Os06g49780, LOC_Os02g07200,
LOC_Os03g39610, LOC_Os01g32120, LOC_Os04g53850, LOC_Os03g09900, LOC_Os06g50030, LOC_Os03g55560, LOC4326686, LOC_Os11g28470, LOC_Os08g29780, LOC_Os06g39344, LOC_Os01g70170, LOC_Os04g33760, LOC_Os05g15770, LOC_Os06g13190, LOC4341120, LOC_Os11g47610, LOC_Os04g33470, LOC_Os04g57810, LOC_Os05g39260, LOC_Os03g48920, LOC_Os02g53160, LOC_Os01g57958, LOC_Os01g54700, LOC_Os03g20170, LOC_Os08g45190,
LOC_Os10g39520, LOC_Os01g69250, LOC_Os01g16960, LOC_Os02g43700, LOC_Os01g49026, LOC_Os03g61810, LOC_Os02g33550, LOC_Os01g54870, LOC_Os12g37710, LOC_Os01g58310, LOC_Os01g66150, LOC_Os08g03290, LOC_Os07g06450, LOC_Os07g37850, LOC_Os01g10180, LOC_Os03g12820, LOC_Os02g03210, LOC_Os03g46730, LOC_Os03g29980, LOC_Os07g20410, LOC_Os07g36470, LOC_Os07g01560, LOC_Os12g36640, LOC_Os11g07020, LOC_Os07g47100,
LOC_Os08g37730, LOC_Os02g50230, LOC_Os03g60560, LOC_Os04g55850, LOC_Os08g06360, LOC_Os06g05650, LOC_Os11g40140, LOC_Os06g45184, LOC_Os12g04240, LOC_Os05g39580, LOC_Os06g47940, LOC_Os01g22249, LOC_Os02g52940, LOC_Os03g14370, LOC_Os03g46660, LOC_Os04g41040, LOC_Os06g45060, LOC_Os03g52390, LOC_Os12g06780, LOC_Os05g10740, LOC_Os06g50940, LOC_Os03g07960, LOC_Os07g12530, LOC_Os11g06440, LOC_Os03g08460,
LOC_Os02g45250, LOC_Os11g03380, LOC_Os04g38330, LOC_Os06g50040, LOC_Os03g44820, LOC_Os04g42920, LOC_Os01g61230, LOC_Os01g58140, LOC_Os03g15000, LOC_Os10g31780, LOC_Os01g64110, LOC_Os07g33680, LOC_Os06g38960, LOC_Os02g03740, LOC_Os08g27850, LOC_Os04g43440, LOC_Os05g41620, LOC_Os02g45450, LOC_Os04g31924, LOC_Os05g01950, LOC_Os09g15044, LOC_Os12g35640, LOC_Os09g27690, LOC_Os03g14050, LOC_Os03g46770,
LOC_Os03g60419, LOC_Os04g55260, LOC_Os04g55660, LOC_Os03g59360, LOC_Os03g49770, LOC_Os02g14630, LOC_Os05g45020, LOC_Os08g43550, LOC_Os04g34370, LOC_Os12g30030, LOC_Os07g39710, LOC_Os06g43140, LOC_Os12g36229, LOC_Os06g47544, LOC_Os07g08890, LOC_Os06g14180, LOC_Os02g20560, LOC_Os04g51940, LOC_Os02g47020, LOC_Os01g05960, LOC_Os01g70110, LOC_Os08g30554, LOC_Os02g16490, LOC_Os04g57440, LOC_Os02g48630,
LOC_Os03g01309, LOC_Os05g50610, LOC_Os02g07890, LOC4323835, LOC_Os07g49114, LOC_Os02g38440, LOC_Os05g33240, LOC_Os07g45090, LOC_Os06g40120, LOC_Os11g10480, LOC_Os09g25850, LOC_Os02g11020, LOC_Os01g40710, LOC_Os02g46962, LOC_Os09g23160, LOC4334847, LOC_Os05g19370, LOC_Os02g01540, LOC_Os01g66270, LOC_Os01g69910, LOC_Os01g26120, LOC_Os02g49590, LOC4343578, LOC_Os11g31890, LOC_Os12g32630,
LOC_Os11g10470, LOC_Os02g11859, LOC_Os10g30010, LOC_Os05g31620, LOC_Os10g30520, LOC_Os08g37790, LOC_Os11g44940, LOC_Os07g36410, LOC_Os03g02300, LOC_Os01g52240, LOC_Os04g45130, LOC_Os01g47420, LOC_Os03g50355, LOC_Os01g62113, LOC_Os01g57210, LOC_Os01g54370, LOC_Os08g04310, LOC_Os01g60410, LOC_Os07g12150, LOC_Os03g53950, LOC_Os01g50760, LOC_Os04g51270, LOC_Os10g05970, LOC_Os04g49980, LOC_Os02g38980,
LOC_Os02g57280, LOC_Os03g11060, LOC4345609, LOC_Os01g69110, LOC_Os05g10650, LOC_Os06g43900, LOC_Os09g31260, LOC_Os03g21490, LOC_Os02g52430, Os01g0644000, LOC_Os04g46130, LOC_Os01g67134, LOC_Os12g39310, LOC_Os08g42050, LOC_Os11g19460, LOC_Os05g44050, LOC_Os12g42090, LOC_Os04g33240, LOC_Os08g05910, LOC_Os01g64960, LOC_Os06g04390, LOC_Os01g27580, LOC_Os02g02940, LOC_Os05g27950, LOC_Os12g38250,
LOC_Os04g26910, LOC_Os12g39420, LOC_Os06g46000, LOC_Os03g04460, LOC_Os03g03164, LOC_Os04g57690, LOC_Os08g41300, LOC_Os02g54780, LOC_Os08g36980, LOC_Os02g40260, LOC_Os04g45020, LOC_Os04g57310, LOC_Os03g01300, LOC_Os05g29990, LOC_Os01g34620, LOC_Os02g44990, LOC_Os05g37950, LOC_Os07g09000, LOC4329898, LOC_Os02g35940, LOC_Os03g15084, LOC_Os07g39210, LOC_Os01g62900, LOC_Os11g34270, LOC_Os03g55350,
LOC_Os12g17600, LOC_Os01g74190, LOC_Os08g38270, LOC_Os10g29470, LOC_Os01g67560, LOC_Os06g50000, LOC_Os05g32310, LOC_Os05g03190, LOC_Os12g08760, LOC_Os01g47490, LOC_Os02g24576, LOC_Os03g58520, LOC_Os01g21034, LOC_Os11g37950, LOC_Os04g37880, LOC4336049, LOC_Os06g04990, LOC_Os08g01290, LOC_Os07g39070, LOC_Os02g53040, LOC_Os01g15000, LOC_Os01g56490, LOC4326926, LOC_Os10g37350, LOC_Os11g09979,
LOC_Os04g01240, LOC_Os02g52170, LOC_Os07g16364, LOC_Os06g01670, LOC_Os02g43720, LOC_Os02g32450, LOC4350805, LOC_Os11g18170, LOC_Os04g33830, LOC_Os01g17170, LOC_Os02g52540, LOC_Os01g13420, LOC_Os04g57020, LOC_Os05g51670, LOC_Os11g45280, LOC_Os04g43824, LOC_Os12g36430, LOC_Os02g42740, LOC_Os07g41680, LOC4351100, LOC_Os07g36170, LOC_Os06g10890, LOC_Os04g50110, LOC_Os03g52730, LOC_Os09g10750,
LOC_Os08g44850, LOC_Os08g33320, LOC_Os08g05960, LOC_Os03g13540, LOC_Os09g32010, LOC_Os03g05830, LOC_Os01g12830, LOC_Os01g18320, LOC_Os08g41460, LOC_Os05g03740, LOC_Os12g07220, LOC_Os11g14190, LOC_Os08g31250, LOC_Os04g27060, LOC_Os04g38910, LOC_Os06g46680, LOC_Os06g32980, LOC_Os07g09450, LOC_Os03g31170, LOC_Os07g12510, LOC_Os12g03730, LOC_Os01g64650, LOC_Os01g41660, LOC_Os01g13770, LOC_Os04g37774,
LOC_Os04g39700, LOC_Os07g41710, LOC_Os02g57260, LOC_Os11g08380, LOC_Os02g05710, LOC_Os06g01370, LOC_Os01g56680, LOC_Os02g02960, LOC_Os10g38950, LOC_Os01g47340, LOC_Os04g10240, LOC_Os10g32520, LOC_Os01g37350, LOC_Os11g18947, LOC_Os12g03810, LOC_Os08g44250, LOC_Os01g58350, LOC_Os12g24020, LOC_Os02g56680, LOC_Os02g21890, LOC_Os01g70960, LOC_Os07g02940, LOC_Os03g29250, LOC_Os11g42989, LOC_Os03g07290,
LOC_Os09g21460, LOC_Os01g19820, LOC_Os08g30370, LOC_Os07g26000, LOC_Os07g08660, LOC_Os01g72530, LOC_Os04g40310, LOC_Os04g31070, LOC_Os10g34930, LOC_Os01g49720, LOC_Os03g25960, LOC_Os01g22510, LOC4343592, LOC_Os01g16140, LOC_Os08g36840, LOC_Os12g43930, LOC_Os09g37020, LOC_Os03g56790, LOC_Os06g07830, LOC_Os07g45350, LOC_Os03g19560, LOC_Os04g37670, LOC_Os02g20940, LOC_Os06g04889, LOC_Os02g45120,
LOC_Os10g23220, LOC_Os11g26570, LOC_Os08g44390, LOC_Os09g32080, LOC4349582, LOC_Os08g39300, LOC_Os01g32280, LOC_Os01g47680, LOC_Os02g04100, LOC_Os02g54650, LOC_Os09g24320, LOC_Os01g48960, LOC_Os01g03340, LOC_Os10g39120, LOC_Os07g12340, LOC_Os07g44070, LOC_Os02g39630, LOC_Os04g51340, LOC_Os01g19840, LOC_Os03g48380, LOC_Os03g08320, LOC_Os07g06850, LOC_Os05g33040, LOC_Os10g37190, LOC_Os06g01850,
LOC_Os09g24540, LOC_Os12g25090, LOC_Os11g29140, LOC_Os06g43710, LOC_Os04g54810, LOC_Os08g41100, LOC_Os02g06570, LOC_Os11g02389, LOC_Os03g40920, LOC_Os05g25400, LOC_Os10g38140, LOC_Os01g73880, LOC_Os08g02490, LOC_Os03g19840, LOC_Os01g59060, LOC_Os08g43370, LOC_Os05g01760, LOC_Os10g23050, LOC_Os04g57370, LOC_Os01g05900, LOC_Os04g35560, LOC_Os07g43530, LOC_Os02g44690, LOC_Os03g19310, LOC_Os01g62620,
LOC_Os11g04990, LOC_Os05g09580, LOC_Os12g36860, LOC_Os01g27590, LOC_Os01g16900, LOC_Os07g47510, LOC_Os08g02050, LOC_Os03g44420, LOC_Os11g29190, LOC_Os03g17990, LOC_Os11g23790, LOC_Os08g38880, LOC_Os02g07044, LOC_Os08g33720, LOC_Os02g48610, LOC_Os10g39130, LOC_Os05g41900, LOC_Os09g38740, LOC_Os06g39906, LOC_Os01g48320, LOC_Os03g06420, LOC_Os02g09600, LOC_Os03g05980, LOC_Os06g16260, LOC_Os02g32120,
LOC_Os01g03740, LOC_Os12g37870, LOC_Os04g16866, LOC_Os10g21310, LOC_Os12g38010, LOC_Os08g06280, LOC_Os07g26490, LOC_Os02g50250, LOC_Os03g15730, LOC_Os11g11980, LOC_Os02g54150, LOC_Os09g28580, LOC_Os02g09400, LOC_Os04g45970, LOC_Os04g39010, LOC_Os03g42840, LOC_Os03g50030, LOC_Os10g41720, LOC_Os03g39710, LOC_Os03g03200, LOC_Os02g54770, LOC_Os05g38640, LOC_Os11g48040, LOC_Os03g64010, LOC_Os06g01630,
LOC_Os01g40470, LOC_Os01g51890, LOC_Os12g35580, LOC_Os09g33500, LOC_Os03g64050, LOC_Os03g45619, LOC_Os01g64170, LOC_Os05g10414, LOC_Os03g02775, LOC_Os02g56460, LOC_Os01g52500, LOC_Os06g42790, LOC_Os04g33110, LOC_Os01g71090, LOC_Os03g63770, LOC_Os08g44510, LOC_Os04g37700, LOC_Os01g32730, LOC_Os05g34770, LOC_Os07g44310, LOC_Os06g28524, LOC_Os07g32450, LOC_Os02g41470, LOC_Os03g22820, LOC_Os01g32670,
LOC_Os06g12580, LOC_Os07g08770, LOC_Os05g28190, LOC_Os06g23430, LOC_Os08g02060, LOC_Os02g10810, LOC_Os02g32590, LOC_Os03g03949, LOC_Os12g42430, LOC_Os01g45730, LOC_Os04g46740, LOC_Os02g07230, LOC_Os07g01930, LOC_Os09g28050, LOC4338010, LOC_Os01g40560, LOC_Os03g57420, LOC_Os10g37240, LOC_Os07g36080, LOC_Os02g51140, LOC_Os08g31120, LOC_Os06g14780, LOC_Os06g44250, LOC_Os03g58050, LOC_Os11g34450,
LOC_Os05g08920, LOC_Os10g28340, LOC_Os01g14020, LOC_Os01g21180, LOC_Os05g10930, LOC_Os10g30750, LOC_Os07g07440, LOC_Os07g48710, LOC_Os01g42380, LOC_Os04g43040, LOC_Os06g15360, LOC_Os01g34390, LOC_Os09g25720, LOC_Os02g41520, LOC_Os05g38140, LOC_Os01g19330, LOC_Os05g40770, LOC_Os03g06090, LOC_Os08g44770, LOC_Os08g34150, LOC_Os02g02870, LOC_Os02g51080, LOC_Os06g46950, LOC_Os03g49600, LOC_Os10g14194,
LOC_Os07g44330, LOC_Os05g08420, LOC_Os05g24880, LOC4346276, LOC_Os02g47650, LOC_Os12g10590, LOC_Os03g07380, LOC_Os09g39550, LOC_Os04g16764, LOC_Os12g40190, LOC_Os01g10020, LOC_Os01g33050, LOC_Os03g44560, LOC_Os01g40070, LOC_Os08g34580, LOC_Os04g41150, LOC_Os08g13690, LOC_Os02g42314, LOC_Os02g28170, LOC_Os08g43640, LOC_Os09g27070, LOC_Os03g19760, LOC_Os05g44922, LOC_Os02g30230, LOC_Os09g34340,
LOC_Os01g62880, LOC_Os03g15870, LOC_Os01g08680, LOC_Os04g34100, LOC_Os01g47460, LOC_Os07g46852, LOC_Os04g56040, LOC_Os03g05320, LOC_Os08g39730, LOC_Os02g01510, LOC_Os09g19830, LOC_Os01g33514, LOC_Os10g35759, LOC_Os03g04870, LOC_Os05g08830, LOC_Os10g42710, LOC_Os08g02690, LOC_Os06g09560, LOC_Os06g47270, LOC_Os03g01130, LOC_Os09g16330, LOC_Os02g07980, LOC4341258, LOC_Os07g37570, LOC_Os12g42980,
LOC_Os06g10210, LOC_Os03g05750, LOC_Os09g34040, LOC_Os01g66960, LOC_Os01g52230, LOC_Os06g50050, LOC_Os07g13270, LOC_Os02g18830, LOC_Os07g12830, LOC_Os09g20860, LOC_Os01g74152, LOC_Os03g22780, LOC_Os08g42400, LOC_Os04g53350, LOC_Os06g30750, LOC_Os03g43410, LOC_Os12g35590, LOC_Os03g60370, LOC_Os05g41460, LOC_Os08g20680, LOC_Os01g62290, LOC_Os01g72080, LOC_Os08g08200, LOC_Os05g38610, LOC_Os06g15400,
LOC_Os05g06770, LOC_Os03g48626, LOC_Os08g06100, LOC_Os03g08930, LOC_Os11g13820, LOC_Os02g40860, LOC_Os01g02290, LOC_Os09g23590, LOC_Os01g42030, LOC_Os03g27260, LOC_Os04g02510, LOC_Os03g21840, LOC_Os07g18750, LOC_Os03g25040, LOC_Os02g54254, LOC_Os05g49890, LOC_Os01g12000, LOC_Os08g09010, LOC_Os01g09280, LOC_Os11g33120, LOC_Os10g37670, LOC_Os01g49770, LOC_Os05g44300, LOC_Os01g16030, LOC_Os10g21590,
LOC_Os06g38970, LOC_Os12g08730, LOC_Os04g37550, LOC_Os08g40200, LOC_Os03g18850, LOC_Os04g50970, LOC_Os08g10480, LOC_Os04g59040, LOC_Os07g14850, LOC_Os12g35630, LOC_Os01g09590, LOC_Os03g57050, LOC_Os08g31340, LOC_Os12g35320, LOC_Os01g02020, LOC_Os11g15000, LOC_Os03g41080, LOC_Os05g01300, LOC_Os01g62420, LOC_Os09g36120, LOC_Os08g25590, LOC_Os11g04670, LOC_Os03g52860, LOC_Os04g01300, LOC_Os08g36970,
LOC_Os02g09140, LOC_Os05g11560, LOC_Os10g28200, LOC_Os03g29190, LOC_Os02g54980, LOC_Os05g05080, LOC_Os03g16950, LOC_Os09g04730, LOC_Os06g05520, LOC_Os04g53170, LOC_Os08g29669, LOC_Os03g61710, LOC_Os01g67040, LOC_Os11g05562, LOC_Os10g14180, LOC_Os03g01900, LOC_Os04g10400, LOC_Os06g05430, LOC_Os08g39694, LOC_Os08g28680, LOC_Os11g16310, LOC_Os01g31360, LOC_Os01g04800, LOC_Os05g04530, LOC4343350,
LOC_Os04g06520, LOC_Os12g37419, LOC_Os08g43190, LOC_Os04g52300, LOC_Os03g12200, LOC_Os02g50690, LOC_Os05g48690, LOC_Os01g23610, LOC_Os07g46510, LOC_Os05g10210, LOC_Os01g42190, LOC_Os07g33350, LOC_Os03g04080, LOC_Os07g39320, LOC_Os03g44800, LOC_Os12g40115, LOC_Os03g12670, LOC_Os08g15050, LOC_Os04g16740, LOC_Os03g32580, LOC_Os09g36990, LOC_Os05g30810, LOC_Os04g44900, LOC_Os11g07690, LOC_Os02g31080,
LOC_Os05g51700, LOC_Os03g07130, LOC_Os08g33630, LOC_Os03g19000, LOC_Os11g47760, LOC_Os07g49390, LOC_Os08g06110, LOC_Os03g42130, LOC_Os05g37450, LOC_Os11g39220, LOC_Os07g32800, LOC_Os12g06290, LOC_Os01g60790, LOC_Os05g48930, LOC_Os01g62950, LOC_Os04g38885, LOC_Os09g24970, LOC_Os05g33210, LOC_Os12g23280, LOC_Os06g43130, LOC_Os03g12238, LOC_Os03g62700, LOC_Os11g01530, LOC_Os06g19730, LOC4324699,
LOC_Os11g06760, LOC_Os02g10200, LOC_Os09g28160, LOC_Os04g50204, LOC_Os11g04500, LOC_Os07g12200, LOC_Os03g52020, LOC_Os12g02250, LOC_Os07g32880, LOC_Os05g51130, LOC_Os02g48140, LOC4326304, LOC_Os11g43620, LOC_Os02g19210, LOC_Os12g11830, LOC_Os01g64540, LOC_Os07g09970, LOC_Os01g42720, LOC_Os05g05670, LOC_Os10g32680, LOC_Os05g04210, LOC_Os03g22490, LOC_Os09g26660, LOC4342654, LOC_Os04g56640,
LOC_Os04g46830, LOC_Os08g04350, LOC_Os03g18420, LOC_Os03g63860, LOC_Os06g40080, LOC_Os12g08280, LOC_Os06g43850, LOC_Os05g01510, LOC_Os02g07060, LOC_Os07g47790, LOC_Os01g68060, LOC_Os02g38840, LOC_Os02g41954, LOC_Os04g56530, LOC_Os06g51084, LOC_Os05g43360, LOC_Os04g51240, LOC_Os03g39860, LOC_Os01g66360, LOC_Os06g50350, LOC_Os05g51630, LOC_Os01g48420, LOC_Os02g51350, LOC_Os08g37140, LOC_Os08g02080,
LOC_Os01g07310, LOC_Os04g39080, LOC_Os07g39270, LOC_Os03g32470, LOC_Os03g19890, LOC_Os03g54920, LOC_Os08g30510, LOC_Os07g01140, LOC_Os03g19290, LOC_Os01g42880, LOC_Os06g07560, LOC_Os03g09220, LOC_Os04g33630, LOC_Os10g36500, LOC_Os10g26700, LOC_Os05g05500, LOC_Os02g55970, LOC_Os11g42790, LOC_Os01g59680, LOC_Os04g32170, LOC_Os02g42960, LOC_Os01g59950, LOC_Os06g07630, LOC_Os11g03550, LOC_Os11g30430,
LOC_Os04g35520, LOC_Os01g09300, LOC_Os01g32790, LOC_Os08g03240, LOC_Os01g67850, LOC_Os05g36290, LOC_Os04g37769, LOC_Os05g14180, LOC_Os01g65780, LOC_Os05g32220, LOC_Os08g10020, LOC_Os03g18600, LOC_Os12g33962, LOC_Os12g42060, LOC_Os02g14160, LOC_Os10g09240, LOC4341277, LOC_Os11g06930, LOC_Os01g06560, LOC_Os06g14370, LOC_Os02g51970, LOC_Os03g52130, LOC4342703, LOC_Os01g15900, LOC_Os12g34045,
LOC_Os12g02370, Os12g0245700, LOC_Os07g34690, LOC_Os05g50100, LOC_Os10g21266

Cell type: root cortex, root
Plant Ontology: PO:0000258
